ceramide glucosyltransferase activity
Xenopus tropicalis, Gene Ontology annotations

Catalysis of the reaction: an N-acylsphing-4-enine + UDP-alpha-D-glucose = a beta-D-glucosyl-(1<->1')-N-acylsphing-4-enine + H+ + UDP.

Identifier: GO:0008120
Parent terms: is a UDP-glucosyltransferase activity
Aspect: molecular function
Evidence codes: IBA biological aspect of ancestor; IEA electronic annotation; ISS sequence or structural similarity

Genes annotated directly (1):
- ugcg (UDP-glucose ceramide glucosyltransferase): enables, IEA; ISS; IBA
